Organism: Homo sapiens
Source: Enrichr library Rummagene transcription factors
Set type: gene sets mined from supplementary tables of open-access papers
Resource: https://rummagene.com/

Genes (55):
BEND7 ZNF462 MMP14 ZAP70 SWAP70 AUTS2 ATAD5 STARD6 PTGES3 OR51E1 IGFBP7 TMEM107 AKR1B15 PPM1A MAST4 PKD2L1 OPRM1 KIF2A CYP27A1 BTBD3 BANK1 CSRNP3 GRM7 MBNL2 MORC3
ANO1 NCOR2 PDP2 PIEZO2 ZFAND2A CD160 HSPA4 TGFB2 PIAS1 ZSCAN2 PCDH17 SORBS3 PIK3R3 CCKBR TRIM13 CTBP2 TRMT10C POLN ACVR1C MECR CDK17 AKR1B10 STIM2 COLEC11 GTF2I
FOXK1 SNX6 PTK2 PRSS50 GIPC2

Gene set: PMC10147379-elife-82674-supp1.xlsx-Hypertension DBP-Nearest Gene DBP
Study: PMC10147379
